Organism: Mus musculus
Source: Alliance of Genome Resources curated wild-type expression
Aspect: anatomical structure

Genes expressed here (3):
- Cfl2: (TS22, RNA in situ) PMID:11809832
- Magel2 (MAGE family member L2): (TS22, RNA in situ) PMID:27436578
- Synpo2l (synaptopodin 2-like): (TS21, RNA in situ) PMID:21948713

Structure: tail muscle
Identifier: EMAPA:37759
Parent terms: is a skeletal muscle; part of tail
